Organism: Bos taurus
Source: Gene Ontology annotations
Aspect: biological process
Evidence codes: IEA electronic annotation; ISS sequence or structural similarity

Genes annotated directly (3):
- TGFB2 (transforming growth factor beta 2): involved in, ISS
- APLN (apelin): involved in, ISS
- ADRB1 (adrenoceptor beta 1): involved in, IEA

Further genes annotated to more specific terms (7):
ADM, KCNQ1, SLC1A1, EDN2, EDN1, SCN3B, NPPA

GO term: positive regulation of heart contraction
Any process that activates or increases the frequency, rate or extent of heart contraction.
Identifier: GO:0045823
Synonyms: positive regulation of cardiac contraction; up regulation of heart contraction; up-regulation of heart contraction; upregulation of heart contraction
Parent terms: is a regulation of heart contraction; is a positive regulation of blood circulation
Regulates: positively regulates heart contraction
Child terms with annotated genes: positive regulation of heart rate (8); positive regulation of cardiac muscle contraction (2)
